b69
Homo sapiens, Enrichr library Jensen TISSUES

Set type: genes or proteins expressed in a tissue or cell type
Resource: http://tissues.jensenlab.org/

Genes (10):
NHS, NDUFA6, GLS, USP39, GRB7, CAPNS1, GLS2, LSS, STC1, CYTIP
